Stomach Male 60-69
Homo sapiens, Enrichr library GTEx Tissues V8 2023

Set type: genes expressed above or below average in a tissue or tissue sample
Resource: https://gtexportal.org/home/

Up-regulated or higher (100):
- A4GNT (alpha-1,4-N-acetylglucosaminyltransferase)
- ADA (adenosine deaminase)
- ADAM28 (ADAM metallopeptidase domain 28)
- AKR7A3 (aldo-keto reductase family 7 member A3)
- AKR7L (aldo-keto reductase family 7 like (gene/pseudogene))
- ALDH1A1 (aldehyde dehydrogenase 1 family member A1)
- ANKRD22 (ankyrin repeat domain 22)
- ANXA10 (annexin A10)
- ASAH2 (N-acylsphingosine amidohydrolase 2)
- ATP4A (ATPase H+/K+ transporting subunit alpha)
- ATP4B (ATPase H+/K+ transporting subunit beta)
- B4GALNT3 (beta-1,4-N-acetyl-galactosaminyltransferase 3)
- BAIAP2L1 (BAR/IMD domain containing adaptor protein 2 like 1)
- BARX1 (BARX homeobox 1)
- C9orf152 (chromosome 9 open reading frame 152)
- CA2 (carbonic anhydrase 2)
- CA9 (carbonic anhydrase 9)
- CAPN13 (calpain 13)
- CAPN8 (calpain 8)
- CAPN9 (calpain 9)
- CCKAR (cholecystokinin A receptor)
- CCKBR (cholecystokinin B receptor)
- CHIA (chitinase acidic)
- CLDN18 (claudin 18)
- CLIC6 (CLIC family member 6)
- COL2A1 (collagen type II alpha 1 chain)
- CTSE (cathepsin E)
- CXCL17 (C-X-C motif chemokine ligand 17)
- CYP2S1 (cytochrome P450 family 2 subfamily S member 1)
- CYSTM1 (cysteine rich transmembrane module containing 1)
- DAZ1 (deleted in azoospermia 1)
- DAZ4 (deleted in azoospermia 4)
- DUSP19 (dual specificity phosphatase 19)
- EPN3 (epsin 3)
- ERO1B (endoplasmic reticulum oxidoreductase 1 beta)
- ESRRB (estrogen related receptor beta)
- ESRRG (estrogen related receptor gamma)
- FAM177B (family with sequence similarity 177 member B)
- FAM3B (FAM3 metabolism regulating signaling molecule B)
- FER1L6 (fer-1 like family member 6)
- FMO5 (flavin containing dimethylaniline monoxygenase 5)
- FOXA2 (forkhead box A2)
- FOXA3 (forkhead box A3)
- FRMD1 (FERM domain containing 1)
- GBGT1 (globoside alpha-1,3-N-acetylgalactosaminyltransferase 1 (FORS blood group))
- GCNT4 (glucosaminyl (N-acetyl) transferase 4)
- GHRL (ghrelin and obestatin prepropeptide)
- GKN1 (gastrokine 1)
- GKN2 (gastrokine 2)
- GPER1 (G protein-coupled estrogen receptor 1)
- GPR155 (G protein-coupled receptor 155)
- GPRC5C (G protein-coupled receptor class C group 5 member C)
- GRP (gastrin releasing peptide)
- KCNE2 (potassium voltage-gated channel subfamily E regulatory subunit 2)
- KCNQ1 (potassium voltage-gated channel subfamily Q member 1)
- LGALS9C (galectin 9C)
- LIPF (lipase F, gastric type)
- LIPH (lipase H)
- MCIDAS (multiciliate differentiation and DNA synthesis associated cell cycle protein)
- MECOM (MDS1 and EVI1 complex locus)
- MUC1 (mucin 1, cell surface associated)
- MUC5AC (mucin 5AC, oligomeric mucus/gel-forming)
- MUC6 (mucin 6, oligomeric mucus/gel-forming (gene/pseudogene))
- MYH13 (myosin heavy chain 13)
- MYRF (myelin regulatory factor)
- NBPF12 (NBPF member 12)
- PALM3 (paralemmin 3)
- PDILT (protein disulfide isomerase like, testis expressed)
- PGA3 (pepsinogen A3)
- PGA4 (pepsinogen A4)
- PGA5 (pepsinogen A5)
- PGC (progastricsin)
- PIK3C2G (phosphatidylinositol-4-phosphate 3-kinase catalytic subunit type 2 gamma)
- PSCA (prostate stem cell antigen)
- PTGDR2 (prostaglandin D2 receptor 2)
- PXMP2 (peroxisomal membrane protein 2)
- RASSF6 (Ras association domain family member 6)
- RFLNA (refilin A)
- RFX6 (regulatory factor X6)
- SLC26A9 (solute carrier family 26 member 9)
- SLC2A12 (solute carrier family 2 member 12)
- SLC4A2 (solute carrier family 4 member 2)
- SLC5A5 (solute carrier family 5 member 5)
- SLC60A1 (solute carrier family 60 member 1)
- SLC9A2 (solute carrier family 9 member A2)
- SLC9A4 (solute carrier family 9 member A4)
- SULT1C2 (sulfotransferase family 1C member 2)
- TFF1 (trefoil factor 1)
- TFF2 (trefoil factor 2)
- TMED6 (transmembrane p24 trafficking protein 6)
- TMEM92 (transmembrane protein 92)
- TOX3 (TOX high mobility group box family member 3)
- TPCN2 (two pore segment channel 2)
- TRIM50 (tripartite motif containing 50)
- TRIM73 (tripartite motif containing 73)
- TRIM74 (tripartite motif containing 74)
- VSIG1 (V-set and immunoglobulin domain containing 1)
- VSIG2 (V-set and immunoglobulin domain containing 2)
- VWA2 (von Willebrand factor A domain containing 2)
- XYLT2 (xylosyltransferase 2)
